# ARX (aristaless related homeobox)

Organism: Homo sapiens
Source: TFLink, small-scale evidence

Targets (4):
- KDM5C (lysine demethylase 5C): inferred by curator [TRRUST]; PMID 23246292, 29087512
- LMO1 (LIM domain only 1): inferred by curator [TRRUST]; PMID 23771350, 29087512
- PAX4 (paired box 4): inferred by curator [TRRUST]; PMID 23771350, 29087512
- SHOX2 (SHOX homeobox 2): inferred by curator [TRRUST]; PMID 23771350, 29087512
